TG(20:2n6/18:3(6Z,9Z,12Z)/22:4(7Z,10Z,13Z,16Z))
Homo sapiens, Harmonizome dataset HMDB Metabolites of Enzymes

Link: http://www.hmdb.ca/metabolites/HMDB53476
Set type: metabolite
Association: protein-metabolite associations by manual literature curation
Measurement: association by literature curation

Genes (34):
APOB, DGAT2, CES1, CETP, MOGAT2, PNLIP, APOA4, LIPC, CPT1B, PNPLA3, CEL, CPT1A, MGLL, APOE, DGAT1, APOC3, APOA5, PLB1, CD36, MTTP, LPL, LIPE, LIPF, CPT2, MOGAT3,
PNLIPRP2, PNPLA4, LIPA, APOA1, LIPG, P4HB, SLC27A1, PNLIPRP1, MOGAT1
